# Dorsal forebrain, Brain

Organism: Homo sapiens
Source: singleCellBase
Tissue: Brain

Markers, PMID 32976764 (2):
FOXG1, LHX2

Papers: Electrophysiological Maturation of Cerebral Organoids Correlates with Dynamic Morphological and Cellular Development
